Tinamus guttatus: curated Gene Ontology annotations
Source: UniProt-GOA
Evidence codes: ISS sequence or structural similarity

DNA geometric change (biological process, GO:0032392)
- N309_01169 (High mobility group protein B3): involved in, ISS
- N309_03605 (High mobility group protein B2): involved in, ISS
- N309_01444 (HMG box domain-containing protein): involved in, ISS

absorption of visible light (biological process, GO:0016038)
- N309_07235 (Rhodopsin): involved in, ISS

calcium-mediated signaling (biological process, GO:0019722)
- N309_14290 (G-protein coupled receptors family 1 profile domain-containing protein): involved in, ISS

courtship behavior (biological process, GO:0007619)
- N309_11694 (Tyrosine 3-monooxygenase): involved in, ISS

defense response to Gram-negative bacterium (biological process, GO:0050829)
- N309_03605: involved in, ISS (occurs in spleen; occurs in kidney); involved in, ISS (occurs in leukocyte; occurs in spleen; occurs in kidney); involved in, ISS

defense response to Gram-positive bacterium (biological process, GO:0050830)
- N309_03605: involved in, ISS

epithelial to mesenchymal transition involved in endocardial cushion formation (biological process, GO:0003198)
- N309_02392 (Ribosome receptor lysine/proline rich domain-containing protein): involved in, ISS

grooming behavior (biological process, GO:0007625)
- N309_11694: involved in, ISS

inflammatory response to antigenic stimulus (biological process, GO:0002437)
- N309_03605: involved in, ISS

light absorption (biological process, GO:0016037)
- N309_07235: involved in, ISS
- N309_11557 (Rhodopsin): involved in, ISS

mesenchyme migration (biological process, GO:0090131)
- N309_12738 (Actin, aortic smooth muscle): involved in, ISS
- N309_10183 (Actin, alpha cardiac muscle 1): involved in, ISS

muscle cell proliferation (biological process, GO:0033002)
- N309_14572 (Growth/differentiation factor 8): involved in, ISS

negative regulation of DNA-templated transcription (biological process, GO:0045892)
- N309_10470 (c-SKI SMAD4-binding domain-containing protein): involved in, ISS

negative regulation of appetite (biological process, GO:0032099)
- N309_01599 (Glucagon / GIP / secretin / VIP family domain-containing protein): involved in, ISS

negative regulation of gene expression (biological process, GO:0010629)
- N309_03563 (Hepatocyte growth factor): involved in, ISS (occurs in skeletal muscle satellite cell); involved in, ISS

negative regulation of satellite cell differentiation (biological process, GO:1902725)
- N309_03563: involved in, ISS

positive regulation of gene expression (biological process, GO:0010628)
- N309_12738: involved in, ISS (has input UniProtKB:E1C3A6)
- N309_03563: involved in, ISS (occurs in skeletal muscle satellite cell); involved in, ISS
- N309_10183: involved in, ISS (has input UniProtKB:E1C3A6)
- N309_13348 (Estrogen receptor): involved in, ISS

positive regulation of protein phosphorylation (biological process, GO:0001934)
- N309_03563: involved in, ISS (occurs in skeletal muscle satellite cell)

positive regulation of skeletal muscle satellite cell proliferation (biological process, GO:1902724)
- N309_03563: involved in, ISS

protein homotrimerization (biological process, GO:0070207)
- N309_11557: involved in, ISS

protein sumoylation (biological process, GO:0016925)
- N309_08062 (Small ubiquitin-related modifier): involved in, ISS

regulation of dendrite extension (biological process, GO:1903859)
- N309_08440 (Tyrosine-protein kinase receptor): involved in, ISS

response to antibiotic (biological process, GO:0046677)
- N309_04351 (Histidine kinase/HSP90-like ATPase domain-containing protein): involved in, ISS

response to cold (biological process, GO:0009409)
- N309_07552 (Heat shock 70 kDa protein): involved in, ISS
- N309_02086 (60 kDa heat shock protein, mitochondrial): involved in, ISS
- N309_04351: involved in, ISS

response to growth hormone (biological process, GO:0060416)
- N309_11694: involved in, ISS (occurs in brain)
- N309_04049 (Choline O-acetyltransferase): involved in, ISS (occurs in cholinergic neuron; occurs in spinal cord)

response to heat (biological process, GO:0009408)
- N309_07552: involved in, ISS
- N309_08418 (Glucocorticoid receptor): involved in, ISS
- N309_04351: involved in, ISS

response to lipopolysaccharide (biological process, GO:0032496)
- N309_03605: involved in, ISS

sarcomere organization (biological process, GO:0045214)
- N309_08045 (Alpha-actinin-1): involved in, ISS (occurs in skeletal muscle myoblast)

skeletal muscle fiber development (biological process, GO:0048741)
- N309_08045: involved in, ISS (occurs in skeletal muscle myoblast)

social behavior (biological process, GO:0035176)
- N309_11694: involved in, ISS

vocalization behavior (biological process, GO:0071625)
- N309_11694: involved in, ISS

DNA binding, bending (molecular function, GO:0008301)
- N309_01169: enables, ISS
- N309_03605: enables, ISS
- N309_01444: enables, ISS

DNA-binding transcription factor binding (molecular function, GO:0140297)
- N309_10470: enables, ISS
- N309_04552 (Ski oncogene): enables, ISS
- N309_06316 (Eukaryotic translation initiation factor 4E): enables, ISS

G protein-coupled receptor activity (molecular function, GO:0004930)
- N309_14290: enables, ISS

all-trans-retinyl-ester hydrolase, 11-cis retinol forming activity (molecular function, GO:0052885)
- N309_06438 (Retinoid isomerohydrolase): enables, ISS

alpha-actinin binding (molecular function, GO:0051393)
- N309_08045: enables, ISS

bubble DNA binding (molecular function, GO:0000405)
- N309_01444: enables, ISS

calcium ion binding (molecular function, GO:0005509)
- N309_02077 (Troponin C, slow skeletal and cardiac muscles): enables, ISS

carbon monoxide binding (molecular function, GO:0070025)
- N309_04387 (superoxide dismutase): enables, ISS

cardiolipin binding (molecular function, GO:1901612)
- N309_06438: enables, ISS

choline O-acetyltransferase activity (molecular function, GO:0004102)
- N309_04049: enables, ISS

enzyme binding (molecular function, GO:0019899)
- N309_06316: enables, ISS

eukaryotic initiation factor 4G binding (molecular function, GO:0031370)
- N309_06316: enables, ISS

four-way junction DNA binding (molecular function, GO:0000400)
- N309_01169: enables, ISS
- N309_03605: enables, ISS
- N309_01444: enables, ISS

nuclear estrogen receptor activity (molecular function, GO:0030284)
- N309_13348: enables, ISS

oxygen binding (molecular function, GO:0019825)
- N309_04387: enables, ISS

peptide hormone binding (molecular function, GO:0017046)
- N309_14290: enables, ISS

phosphatidylcholine binding (molecular function, GO:0031210)
- N309_06438: enables, ISS

phosphatidylserine binding (molecular function, GO:0001786)
- N309_06438: enables, ISS

protein domain specific binding (molecular function, GO:0019904)
- N309_10470: enables, ISS
- N309_04552: enables, ISS

protein homodimerization activity (molecular function, GO:0042803)
- N309_08045: enables, ISS
- N309_10470: enables, ISS
- N309_04552: enables, ISS
- N309_11557: enables, ISS

sequence-specific DNA binding (molecular function, GO:0043565)
- N309_10470: enables, ISS
- N309_04552: enables, ISS

supercoiled DNA binding (molecular function, GO:0097100)
- N309_01444: enables, ISS

transcription corepressor activity (molecular function, GO:0003714)
- N309_01167 (Histone deacetylase 3): enables, ISS

transmembrane signaling receptor activity (molecular function, GO:0004888)
- N309_14290: enables, ISS

tyrosine 3-monooxygenase activity (molecular function, GO:0004511)
- N309_11694: enables, ISS

vinculin binding (molecular function, GO:0017166)
- N309_08045: enables, ISS
- N309_13423 (Paxillin): enables, ISS

voltage-gated monoatomic ion channel activity (molecular function, GO:0005244)
- N309_08440: enables, ISS

apical part of cell (cellular component, GO:0045177)
- N309_13989 (Alpha-1,4 glucan phosphorylase): located in, ISS (part of retinal ganglion cell)
- N309_05093 (Orexin receptor type 2): located in, ISS (part of proventriculus; part of mesentery of jejunum; part of ileal epithelium; part of caecum epithelium; part of nerve fiber)

axon (cellular component, GO:0030424)
- N309_06271 (Neuronal acetylcholine receptor subunit alpha-7): located in, ISS (part of midbrain; part of diencephalic nucleus; part of neuropil)

bicellular tight junction (cellular component, GO:0005923)
- N309_08045: located in, ISS

cell body (cellular component, GO:0044297)
- N309_12738: located in, ISS (part of mesenchymal stem cell)
- N309_10183: located in, ISS (part of mesenchymal stem cell)

cell leading edge (cellular component, GO:0031252)
- N309_08045: located in, ISS

cytoplasm (cellular component, GO:0005737)
- N309_12738: located in, ISS (part of mesenchymal stem cell)
- N309_06271: located in, ISS (part of midbrain; part of diencephalic nucleus; part of neuropil)
- N309_03383 (Eukaryotic translation initiation factor 2 subunit 1): located in, ISS
- N309_04387: located in, ISS (part of pigmented layer of retina; part of outer plexiform layer of retina; part of retinal ganglion cell; part of camera-type eye photoreceptor cell)
- N309_11694: located in, ISS (part of adrenal medulla)
- N309_10183: located in, ISS (part of mesenchymal stem cell)
- N309_03605: located in, ISS
- N309_08418: located in, ISS
- N309_04351: located in, ISS
- N309_06316: located in, ISS

cytoskeleton (cellular component, GO:0005856)
- N309_05500 (Actin, cytoplasmic type 5): located in, ISS
- N309_01588 (Actin, cytoplasmic 1): located in, ISS
- N309_15113 (Actin, cytoplasmic 2): located in, ISS

dendrite (cellular component, GO:0030425)
- N309_06271: located in, ISS (part of midbrain; part of diencephalic nucleus; part of neuropil)

dense body (cellular component, GO:0097433)
- N309_05500: located in, ISS
- N309_08045: located in, ISS
- N309_01588: located in, ISS
- N309_15113: located in, ISS

extracellular region (cellular component, GO:0005576)
- N309_14572: located in, ISS
- N309_03605: located in, ISS
- N309_02392: located in, ISS

filopodium (cellular component, GO:0030175)
- N309_12738: located in, ISS (part of mesenchymal stem cell)
- N309_10183: located in, ISS (part of mesenchymal stem cell)

focal adhesion (cellular component, GO:0005925)
- N309_05500: located in, ISS
- N309_08045: located in, ISS
- N309_01588: located in, ISS
- N309_13423: located in, ISS
- N309_15113: located in, ISS

inner dense plaque of desmosome (cellular component, GO:0090637)
- N309_08045: located in, ISS

lamellipodium (cellular component, GO:0030027)
- N309_12738: located in, ISS (part of mesenchymal stem cell)
- N309_08045: located in, ISS
- N309_10183: located in, ISS (part of mesenchymal stem cell)

lateral plasma membrane (cellular component, GO:0016328)
- N309_08045: located in, ISS

membrane (cellular component, GO:0016020)
- N309_06438: located in, ISS

nucleus (cellular component, GO:0005634)
- N309_08325 (Prospero domain-containing protein): located in, ISS
- N309_10470: located in, ISS
- N309_04552: located in, ISS
- N309_15012 (Actin-related protein 6): located in, ISS
- N309_13348: located in, ISS (part of left ovary; part of germinal epithelium of ovary; part of primordial ovarian follicle; part of granulosa cell layer; part of right ovary)
- N309_03605: located in, ISS
- N309_08418: located in, ISS
- N309_04351: located in, ISS

outer dense plaque of desmosome (cellular component, GO:0090636)
- N309_08045: located in, ISS

perikaryon (cellular component, GO:0043204)
- N309_06271: located in, ISS (part of midbrain; part of diencephalic nucleus; part of neuropil)

perinuclear region of cytoplasm (cellular component, GO:0048471)
- N309_13989: located in, ISS (part of inner nuclear layer of retina)
- N309_05093: located in, ISS (part of proventriculus; part of mesentery of jejunum; part of ileal epithelium; part of caecum epithelium; part of nerve fiber)
- N309_02392: located in, ISS
- N309_06316: located in, ISS

photoreceptor outer segment (cellular component, GO:0001750)
- N309_11557: located in, ISS (part of retina)

plasma membrane (cellular component, GO:0005886)
- N309_05500: located in, ISS
- N309_01588: located in, ISS
- N309_15113: located in, ISS
- N309_14290: located in, ISS

sarcolemma (cellular component, GO:0042383)
- N309_08045: located in, ISS

secretory granule (cellular component, GO:0030141)
- N309_02392: located in, ISS

smooth muscle dense body (cellular component, GO:0030486)
- N309_08045: located in, ISS

stress fiber (cellular component, GO:0001725)
- N309_08045: located in, ISS
- N309_13423: located in, ISS

terminal web (cellular component, GO:1990357)
- N309_08045: located in, ISS

transcription regulator complex (cellular component, GO:0005667)
- N309_10470: part of, ISS
- N309_04552: part of, ISS

zonula adherens (cellular component, GO:0005915)
- N309_08045: located in, ISS
